Organism: Drosophila melanogaster
Source: Alliance of Genome Resources disease annotations
Evidence codes: IEA electronic annotation

Associated genes (1):
- Ras85D (Ras oncogene at 85D): implicated via orthology, IEA based on KRAS (Hsa)

Disease: cardiofaciocutaneous syndrome 2
A cardiofaciocutaneous syndrome that has material basis in heterozygous mutation in the KRAS gene on chromosome 12p12.1.
Identifier: DOID:0111461
Synonyms: CFC2
Parent terms: is a autosomal dominant disease; is a cardiofaciocutaneous syndrome
